Compound: Rev 5901
Species: Homo sapiens
Database: DSigDB
Evidence: PubChem bioassay activity

Targets (5):
- KCNQ1 (potassium voltage-gated channel subfamily Q member 1)
- KCNK9 (potassium two pore domain channel subfamily K member 9)
- HPGD (15-hydroxyprostaglandin dehydrogenase): Potency 14.1254 uM
- KCNK3 (potassium two pore domain channel subfamily K member 3)
- IDH1 (isocitrate dehydrogenase (NADP(+)) 1): Potency 14.581 uM
